Kinase: PHKG1 (phosphorylase kinase catalytic subunit gamma 1)
Species: Homo sapiens
Database: KEA3, STRING.bind library
Content: physical partners from STRING

Interacting proteins (36):
CALB1, CALML4, CABP4, CALML5, CALML6, CALB2, RHBDL3, AIF1L, EFCAB6, SCGN, EFCAB7, PHKG2, OCM, EFCAB3, CALM1, CALM3, EFCAB13, PHKA1, CABP7, PHKB, CALM2, CALN1, PHKA2, PVALB, CABP2,
SPATA21, EFCAB9, OCM2, TNNC1, DRC8, CABP1, AIF1, EFCAB11, CALML3, CABP5, TNNC2
